# Gallocatechin gallate

Organism: Homo sapiens
Source: DSigDB
Evidence: ChEMBL activity

Targets (1):
- MET (MET proto-oncogene, receptor tyrosine kinase)
